Organism: Homo sapiens
Source: DSigDB
Evidence: text mining of abstracts

Genes named with it (1):
- LYZ (lysozyme): PMID 21167286, 22612923, 21844299, 21784938, 21586574

Compound: Muramic acid
